negative regulation of phospholipase C activity (GO:1900275)
Mus musculus, miEAA, GO Annotations indirect mature

microRNAs (18):
- mmu-miR-129-5p
- mmu-miR-15a-5p
- mmu-miR-15b-5p
- mmu-miR-16-5p
- mmu-miR-181a-5p
- mmu-miR-182-5p
- mmu-miR-1907
- mmu-miR-195a-5p
- mmu-miR-24-3p
- mmu-miR-29a-3p
- mmu-miR-29b-3p
- mmu-miR-29c-3p
- mmu-miR-31-5p
- mmu-miR-322-5p
- mmu-miR-324-3p
- mmu-miR-497a-5p
- mmu-miR-7b-5p
- mmu-miR-96-5p
